# beta-catenin-TCF7L2 complex

Organism: Rattus norvegicus
Source: Gene Ontology annotations
Aspect: cellular component
Evidence codes: IEA electronic annotation; ISO sequence orthology; ISS sequence or structural similarity

A protein complex that contains beta-catenin and TCF7L2 (TCF4), binds to the TCF DNA motif within a promoter element, and is involved in the regulation of WNT target gene transcription.

Genes annotated directly (3):
- Ctnnb1 (catenin beta 1): part of, ISS; ISO
- Tcf4 (transcription factor 4): part of, ISO
- Tcf7l2 (transcription factor 7 like 2): part of, IEA; ISO

Identifier: GO:0070369
Synonyms: beta-catenin-TCF4 complex
Parent terms: is a catenin-TCF7L2 complex; is a beta-catenin-TCF complex
